Organism: Schizosaccharomyces pombe
Source: PomBase single-locus phenotype annotations

Genes whose perturbation gives this phenotype (1):
- gpi1 (phosphatidylinositol N-acetylglucosaminyltransferase): gpi1::his7+ (disruption, Not assayed or wild type, cell growth assay) PMID:9046095

Phenotype: inviable after spore germination, multiple cell divisions, with abnormal cytokinetic cell separation and increased septum thickness
A phenotype in which a spore germinates to produce a cell of that undergoes two or more rounds of cell division in which cells do not completely separate upon cytokinesis, form septa that are thicker than normal, and then die.
Identifier: FYPO:0003971
Synonyms: inviable after spore germination, multiple cell divisions, with abnormal cytokinetic cell separation and thick septa; inviable following spore germination, multiple cell divisions, with abnormal cytokinetic cell separation and increased septum thickness; inviable germinated spore, multiple cell divisions, with abnormal cytokinetic cell separation and increased septum thickness; lethal after spore germination, multiple cell divisions, with abnormal cytokinetic cell separation and increased septum thickness
Parent terms: is a abnormal cell separation after cytokinesis; is a increased septum thickness; is a inviable after spore germination, multiple cell divisions, with abnormal septation
